Ici 118551
Homo sapiens, DSigDB

Evidence: ChEMBL activity

Targets (3):
- CYP1A2 (cytochrome P450 family 1 subfamily A member 2): AC50 1584.89 nM; AC50 398.11 nM
- CYP2D6 (cytochrome P450 family 2 subfamily D member 6 (gene/pseudogene)): AC50 15848.9 nM; Potency 15848.9 nM
- TSHR (thyroid stimulating hormone receptor): Potency 39810.7 nM
